Organism: Homo sapiens
Source: Enrichr library lncHUB lncRNA Co-Expression
Set type: genes whose expression correlates most with the named gene across public RNA-seq samples
Resource: https://amp.pharm.mssm.edu/lnchub/

Genes (100):
DNAJB5, RYR2, MYH11, PPP1R14A, NXPH3, FILIP1L, SLC8A1, CSRP1, MRGPRF, TAF10, ADCY5, ASB2, PRICKLE2, INPP5A, CACNA1C, PLN, NDE1, DPYSL3, ITGA8, POPDC2, ACTG2, PDZRN3, PRUNE2, TSPAN2, PGM5,
TRPC4, PALLD, TTLL7, TGFB1I1, JPH2, IRAG1, MORN5, STON1, CPED1, CFL2, DIXDC1, CNN1, FLNC, KCNMB1, FBXL22, DES, PCSK7, POPDC1, MSRB3, SYNPO2, C3orf70, KCNMA1, HSPB6, CAMK2G, C8orf88,
BAG2, PPP1R12A, MAP3K20, NEXN, RAB9B, PDLIM7, VCL, FLNA, ARHGAP10, PRKG1, TACR2, EML1, KANK2, IGSF9B, TAGLN, FERMT2, LMOD1, DMPK, MYOCD, FOXF1, ACTA2, FILIP1, CALD1, TPM2, CASQ2,
SVIL, CC2D2A, RAB23, MYLK, PPP1R12B, TNS1, PDLIM3, ILK, TPM1, MYL9, STON1-GTF2A1L, LIMS2, SLMAP, SYNM, RASL12, GTF2A1L, PIP5K1C, DACT3, SORBS1, RNF150, LPP, SMTN, NIBAN1, SPEG, NACC2

Gene set: MRVI1-AS1
